Gene list: AP-1 adaptor complex
Species: Homo sapiens
Database: Harmonizome dataset GO Cellular Component Annotations 2025
Description: A heterotetrameric AP-type membrane coat adaptor complex that consists of beta1, gamma, mu1 and sigma1 subunits and links clathrin to the membrane surface of a vesicle; vesicles with AP-1-containing coats are normally found primarily in the trans-Golgi network. In at least humans, the AP-1 complex can be heterogeneric due to the existence of multiple subunit isoforms encoded by different genes (gamma1 and gamma2, mu1A and mu1B, and sigma1A, sigma1B and sigma1C). (Gene Ontology, GO_0030121)
Link: http://amigo.geneontology.org/amigo/term/GO:0030121
Set type: cellular component
Association: gene-cellular component associations from curated gene annotations
Measurement: association by literature curation

Genes (12):
AFTPH, AP1B1, AP1G1, AP1G2, AP1M1, AP1M2, AP1S1, AP1S2, AP1S3, CLBA1, SLC18A3, SYNRG
